# HARMINE

Organism: Homo sapiens
Source: Probes & Drugs

Targets (50):
- ABCG2 (ATP binding cassette subfamily G member 2 (JR blood group)): biochemical pActivity 5.74; cellular pActivity 5.29
- ACHE (acetylcholinesterase (Yt blood group)): biochemical pActivity 4.95
- ADRA2A (adrenoceptor alpha 2A): biochemical pActivity 5.59
- ADRA2B (adrenoceptor alpha 2B): biochemical pActivity 5.95
- ADRA2C (adrenoceptor alpha 2C): biochemical pActivity 6.09
- ALDH1A1 (aldehyde dehydrogenase 1 family member A1): biochemical pActivity 4.95
- BCHE (butyrylcholinesterase): biochemical pActivity 4.87
- CCNA1 (cyclin A1): biochemical pActivity 4.47
- CCNA2 (cyclin A2): biochemical pActivity 4.47
- CCNB1 (cyclin B1): biochemical pActivity 4.76
- CCNB2 (cyclin B2): biochemical pActivity 4.76
- CCNB3 (cyclin B3): biochemical pActivity 4.76
- CCNT1 (cyclin T1): biochemical pActivity 6.14
- CDK1 (cyclin dependent kinase 1): biochemical pActivity 4.76
- CDK2 (cyclin dependent kinase 2): biochemical pActivity 4.47
- CDK5 (cyclin dependent kinase 5): biochemical pActivity 4.9
- CDK5R1 (cyclin dependent kinase 5 regulatory subunit 1): biochemical pActivity 4.9
- CDK9 (cyclin dependent kinase 9): biochemical pActivity 6.14
- CLK1 (CDC like kinase 1): biochemical pActivity 7.58; cellular pActivity 6.57
- CLK2 (CDC like kinase 2): biochemical pActivity 6.92; cellular pActivity 5.94
- CLK3 (CDC like kinase 3): biochemical pActivity 5.52; cellular pActivity 5.05
- CLK4 (CDC like kinase 4): biochemical pActivity 7.62; cellular pActivity 6.99
- CSNK1D (casein kinase 1 delta): biochemical pActivity 5.82
- CSNK1E (casein kinase 1 epsilon): biochemical pActivity 5.82
- CYP1A2 (cytochrome P450 family 1 subfamily A member 2): biochemical pActivity 6.4
- CYP2D6 (cytochrome P450 family 2 subfamily D member 6 (gene/pseudogene)): biochemical pActivity 5.1
- CYP3A4 (cytochrome P450 family 3 subfamily A member 4): biochemical pActivity 4.9
- DYRK1A (dual specificity tyrosine phosphorylation regulated kinase 1A): inhibitor; biochemical pActivity 7.48; cellular pActivity 6.8
- DYRK1B (dual specificity tyrosine phosphorylation regulated kinase 1B): inhibitor; biochemical pActivity 6.78; cellular pActivity 6.79
- DYRK2 (dual specificity tyrosine phosphorylation regulated kinase 2): inhibitor; biochemical pActivity 6.05; cellular pActivity 5.51
- DYRK3 (dual specificity tyrosine phosphorylation regulated kinase 3): inhibitor; biochemical pActivity 6.24; cellular pActivity 5.54
- DYRK4 (dual specificity tyrosine phosphorylation regulated kinase 4): biochemical pActivity 4.57; cellular pActivity 4.59
- GSK3-BETA: biochemical pActivity 4.72
- GSK3A (glycogen synthase kinase 3 alpha): biochemical pActivity 4.72
- GSK3B (glycogen synthase kinase 3 beta): biochemical pActivity 4.97; cellular pActivity 4.49
- HASPIN (histone H3 associated protein kinase): biochemical pActivity 6.23
- HIF1A (hypoxia inducible factor 1 subunit alpha): biochemical pActivity 5.2
- HPGD (15-hydroxyprostaglandin dehydrogenase): biochemical pActivity 4.82
- HSD17B10 (hydroxysteroid 17-beta dehydrogenase 10): biochemical pActivity 4.8
- HTR2A (5-hydroxytryptamine receptor 2A): biochemical pActivity 5.11
- HTR2C (5-hydroxytryptamine receptor 2C): biochemical pActivity 5.03
- HTR6 (5-hydroxytryptamine receptor 6): biochemical pActivity 5.83
- HTR7 (5-hydroxytryptamine receptor 7): biochemical pActivity 5.26
- KDM4E (lysine demethylase 4E): biochemical pActivity 4.85
- MAOA (monoamine oxidase A): inhibitor; biochemical pActivity 8.35; cellular pActivity 7.77
- NISCH (nischarin): biochemical pActivity 6.26
- PIM3 (Pim-3 proto-oncogene, serine/threonine kinase): biochemical pActivity 5.37
- ROCK1 (Rho associated coiled-coil containing protein kinase 1): biochemical pActivity 5.82
- RORC (RAR related orphan receptor C): biochemical pActivity 4.8
- SLC6A2 (solute carrier family 6 member 2): biochemical pActivity 5.49
